# retina homeostasis

Organism: Homo sapiens
Source: Harmonizome dataset GO Biological Process Annotations 2023
Set type: biological process
Association: gene-biological process associations from curated gene annotations
Measurement: association by literature curation

A tissue homeostatic process involved in the maintenance of an internal equilibrium within the retina of the eye, including control of cellular proliferation and death and control of metabolic function. (Gene Ontology, GO_0001895)

Genes (40):
HSPB1 CST4 POC1B SOD1 ACTB PRDX1 PIP BBS4 AZGP1 POTEE TULP1 CRB2 IGHA1 ZG16B B2M IGKC POTEI CNGB1 ATP1B2 CCDC66 LCN1 LYZ KRT1 POTEF IGHG3
POTEJ JCHAIN LTF ACTG1 RPE65 ALB SLC28A2 PIGR ARMS2 CDH3 F3 WHRN OPRPN PRR4 IGHA2

Link: http://amigo.geneontology.org/amigo/term/GO_0001895
